# mosaic variegated aneuploidy syndrome 1

Organism: Danio rerio
Source: Alliance of Genome Resources disease annotations
Evidence codes: IEA electronic annotation

A mosaic variegated aneuploidy syndrome that is characterized by slow growth before and after birth, shorter than average height, unusually small head size, and an increased risk of developing cancer in childhood, and that has material basis in homozygous or compound heterozygous mutation in the BUB1B gene on chromosome 15q15.

Associated genes (2):
- bub1ba (BUB1 mitotic checkpoint serine/threonine kinase Ba): implicated via orthology, IEA based on BUB1B (Hsa), Bub1b (Mmu)
- bub1bb (BUB1 mitotic checkpoint serine/threonine kinase Bb): implicated via orthology, IEA based on BUB1B (Hsa), Bub1b (Mmu)

Identifier: DOID:0080141
Synonyms: chromosomal mosaicism due to mitotic instability; instability mitotic non disjunction syndrome; MVA1; MVA syndrome
Parent terms: is a autosomal recessive disease; is a mosaic variegated aneuploidy syndrome
